IRF9 (interferon regulatory factor 9)
Homo sapiens, TransmiR v3, ChIP-seq

Level 1: binding at a predicted promoter (85):
- hsa-mir-5696
- hsa-mir-486-1
- hsa-mir-7161
- hsa-mir-1538
- hsa-mir-3671
- hsa-mir-4757
- hsa-mir-12122
- hsa-mir-30e
- hsa-mir-3978
- hsa-mir-3912
- hsa-mir-6724-3
- hsa-mir-1302-9
- hsa-mir-6728
- hsa-mir-3191
- hsa-mir-4785
- hsa-mir-4312
- hsa-mir-589
- hsa-mir-10401
- hsa-mir-4441
- hsa-mir-6516
- hsa-mir-101-1
- hsa-mir-652
- hsa-mir-10399
- hsa-mir-7-3
- hsa-mir-197
- hsa-mir-4440
- hsa-mir-3064
- hsa-mir-4685
- hsa-mir-3648-1
- hsa-mir-4795
- hsa-mir-10397
- hsa-mir-3913-2
- hsa-mir-3921
- hsa-mir-568
- hsa-mir-4793
- hsa-mir-6724-1
- hsa-mir-4773-2
- hsa-mir-1289-1
- hsa-mir-1302-10
- hsa-mir-551b
- hsa-mir-548h-2
- hsa-mir-8075
- hsa-mir-4633
- hsa-mir-30c-1
- hsa-mir-4796
- hsa-mir-4678
- hsa-mir-128-1
- hsa-mir-6846
- hsa-mir-6753
- hsa-mir-603
- hsa-mir-8082
- hsa-mir-1302-3
- hsa-mir-215
- hsa-mir-3913-1
- hsa-mir-4659b
- hsa-mir-3128
- hsa-mir-4706
- hsa-mir-6505
- hsa-mir-6132
- hsa-mir-12119
- hsa-mir-26a-1
- hsa-mir-4520-2
- hsa-mir-8089
- hsa-mir-4479
- hsa-mir-5004
- hsa-mir-564
- hsa-mir-4660
- hsa-mir-3648-2
- hsa-mir-6859-2
- hsa-mir-582
- hsa-mir-5047
- hsa-mir-153-1
- hsa-mir-194-1
- hsa-mir-10393
- hsa-mir-10396a
- hsa-mir-1301
- hsa-mir-6835
- hsa-mir-3157
- hsa-mir-320e
- hsa-mir-2467
- hsa-mir-1234
- hsa-mir-1243
- hsa-mir-12136
- hsa-mir-6800
- hsa-mir-626

Level 2: binding at a promoter supported by high-throughput data (125):
- hsa-let-7i
- hsa-mir-103a-2
- hsa-mir-1226
- hsa-mir-1236
- hsa-mir-1253
- hsa-mir-1278
- hsa-mir-1292
- hsa-mir-1293
- hsa-mir-1296
- hsa-mir-1302-4
- hsa-mir-1322
- hsa-mir-1539
- hsa-mir-1825
- hsa-mir-186
- hsa-mir-1909
- hsa-mir-1914
- hsa-mir-21
- hsa-mir-2277
- hsa-mir-2909
- hsa-mir-30b
- hsa-mir-30d
- hsa-mir-3115
- hsa-mir-3121
- hsa-mir-3144
- hsa-mir-3146
- hsa-mir-3150a
- hsa-mir-3179-1
- hsa-mir-3179-4
- hsa-mir-3192
- hsa-mir-320a
- hsa-mir-320b-2
- hsa-mir-340
- hsa-mir-3614
- hsa-mir-3651
- hsa-mir-3662
- hsa-mir-3680-1
- hsa-mir-3684
- hsa-mir-3939
- hsa-mir-3942
- hsa-mir-4263
- hsa-mir-4434
- hsa-mir-4438
- hsa-mir-4448
- hsa-mir-4470
- hsa-mir-4485
- hsa-mir-4498
- hsa-mir-4503
- hsa-mir-4504
- hsa-mir-4511
- hsa-mir-4515
- hsa-mir-4639
- hsa-mir-4642
- hsa-mir-4644
- hsa-mir-4651
- hsa-mir-4707
- hsa-mir-4720
- hsa-mir-4723
- hsa-mir-4727
- hsa-mir-4730
- hsa-mir-4738
- hsa-mir-4753
- hsa-mir-4755
- hsa-mir-4771-2
- hsa-mir-4774
- hsa-mir-4779
- hsa-mir-4782
- hsa-mir-4786
- hsa-mir-4804
- hsa-mir-491
- hsa-mir-499a
- hsa-mir-5000
- hsa-mir-5001
- hsa-mir-5006
- hsa-mir-5009
- hsa-mir-5089
- hsa-mir-5091
- hsa-mir-5094
- hsa-mir-5193
- hsa-mir-548ar
- hsa-mir-548d-1
- hsa-mir-558
- hsa-mir-5582
- hsa-mir-5585
- hsa-mir-559
- hsa-mir-562
- hsa-mir-5697
- hsa-mir-576
- hsa-mir-578
- hsa-mir-579
- hsa-mir-586
- hsa-mir-588
- hsa-mir-591
- hsa-mir-6070
- hsa-mir-6125
- hsa-mir-624
- hsa-mir-630
- hsa-mir-632
- hsa-mir-636
- hsa-mir-640
- hsa-mir-642a
- hsa-mir-647
- hsa-mir-6512
- hsa-mir-6514
- hsa-mir-6752
- hsa-mir-6755
- hsa-mir-6759
- hsa-mir-6762
- hsa-mir-6766
- hsa-mir-6780a
- hsa-mir-6781
- hsa-mir-6812
- hsa-mir-6816
- hsa-mir-6827
- hsa-mir-6839
- hsa-mir-6849
- hsa-mir-6859-3
- hsa-mir-6862-1
- hsa-mir-6862-2
- hsa-mir-6866
- hsa-mir-7111
- hsa-mir-762
- hsa-mir-877
- hsa-mir-933
- hsa-mir-939
- hsa-mir-943
